Set: SST+ C4orf26+ Layer 5-6 GABAergic Neuron CL0000617
Species: Homo sapiens
Database: Enrichr library Azimuth Cell Types 2021
Set type: marker genes of a cell type
Resource: https://azimuth.hubmapconsortium.org/

Genes (10):
ADAMTS20, DCN, FBN2, HGF, KLHL14, LINGO2, ODAPH, PCDH17, PDE1C, PLXDC2
